# regulation of steroid biosynthetic process

Organism: Mus musculus
Source: Gene Ontology annotations
Aspect: biological process
Evidence codes: IBA biological aspect of ancestor; IDA direct assay; IEA electronic annotation; IGI genetic interaction; IMP mutant phenotype; ISO sequence orthology; ISS sequence or structural similarity

Any process that modulates the frequency, rate or extent of the chemical reactions and pathways resulting in the formation of steroids, compounds with a 1,2,cyclopentanoperhydrophenanthrene nucleus.

Genes annotated directly (11):
- Akr1c18 (aldo-keto reductase family 1, member C18): involved in, ISO; IEA
- Armc5 (armadillo repeat containing 5): acts upstream of or within, IMP (occurs in adrenal cortex) PMID:28911199
- Asah1 (N-acylsphingosine amidohydrolase 1): involved in, ISS; IEA; ISO
- Ddx20 (DEAD box helicase 20): acts upstream of or within, IMP PMID:18258677
- Dhh (desert hedgehog): acts upstream of or within, IGI with Sf1 (regulates steroid biosynthetic process) PMID:17495005
- Igfbp7 (insulin-like growth factor binding protein 7): involved in, ISO
- Lep (leptin): acts upstream of or within, IMP PMID:16513828
- Lhcgr (luteinizing hormone/choriogonadotropin receptor): involved in, IEA
- Sf1 (splicing factor 1): acts upstream of or within, IGI with Dhh (regulates steroid biosynthetic process) PMID:17495005
- Star (steroidogenic acute regulatory protein): acts upstream of or within, IDA PMID:7961770 | involved in, IBA
- Tspo (translocator protein): involved in, ISO; IEA

Further genes annotated to more specific terms (91):
Abcg1 Abcg4 Adora2b Akt1 Apob Apoe Aqp8 Atp1a1 Bglap Bglap2 Bmp2 Bmp5 Bmp6 Ces1a Ces1e Ces1f Ces1g Cga Chlsn Clcn2 Cmtm2a Creb1 Cyp17a1 Cyp7a1 Dab2
Dgkq Dhcr7 Dkk3 Dkkl1 Egr1 Erlin1 Erlin2 Fancd2os Fdps Fgf1 Fgf15 Fgfr4 Fshb Gfi1 Ggcx Gh Gnai1 Gpr146 Gprc6a H6pd Hrh1 Idi2 Ifng Igf1 Igf1r
Igf2 Il1a Insig1 Insig2 Kpnb1 Lpcat3 Malrd1 Mapk1 Marchf6 Mbtps1 Mbtps2 Mc2r Nfkb1 Npy1r Nr0b1 Nr1d1 Nr3c1 Nr5a2 Paqr3 Pck1 Pde8b Pex2 Pomc Por Ppargc1a
Prkaca Prkg1 Prox1 Qki Rest Scap Scp2 Sec14l2 Sirt1 Snai1 Snai2 Srebf1 Srebf2 Stard4 Tnf Wnt4

Identifier: GO:0050810
Synonyms: regulation of steroid anabolism; regulation of steroid biosynthesis; regulation of steroid formation; regulation of steroid synthesis; regulation of steroidogenesis
Parent terms: is a regulation of steroid metabolic process; is a regulation of lipid biosynthetic process
Regulates: regulates steroid biosynthetic process
Child terms with annotated genes: positive regulation of steroid biosynthetic process (47); negative regulation of steroid biosynthetic process (27); regulation of vitamin D biosynthetic process (6); regulation of bile acid biosynthetic process (13); regulation of steroid hormone biosynthetic process (23); regulation of sterol biosynthetic process (35); regulation of progesterone biosynthetic process (3); regulation of testosterone biosynthetic process (10)
